Organism: Macaca mulatta
Source: Gene Ontology annotations
Aspect: biological process
Evidence codes: IEA electronic annotation; ISS sequence or structural similarity

Genes annotated directly (1):
- BAX (BCL2 associated X, apoptosis regulator): involved in, ISS

Genes annotated directly: involved in, IEA (6):
ATP12A, ATP1A1, ATP1A2, ATP1A3, ATP1A4, ATP4A

GO term: establishment or maintenance of transmembrane electrochemical gradient
The directed movement of ions to establish or maintain an electrochemical gradient across a membrane by means of some agent such as a transporter or pore.
Identifier: GO:0010248
Parent terms: is a monoatomic ion transmembrane transport
